Organism: Homo sapiens
Source: Harmonizome
Statements describing functions of genes distilled from biomedical publications

cwb: HLA-A, HLA-B, HLA-C, HLA-DRB1
bec: ARG2, BRS3, IL3, TGFB1, TGFBR2
cyp1b12: CYP1B1, GSTP1
nonglioma: EGFR, PER1, PER2
aktinducible: AKT1, MTOR
c3orf75elp6: ELP5, ELP6
prs: CCND1, CD7, KCNJ2, PAX2, PGR, SOX9
  Prieto X-linked mental retardation syndrome.  (NCBI Entrez Gene Database, 5640)
xq12: OPHN1, TFE3
crispld1: CRISPLD1, CRISPLD2
arfgap2: ARFGAP1, ARFGAP2, ARFGAP3
  ADP-ribosylation factor GTPase activating protein 2.  (NCBI Entrez Gene Database, 84364)
xylt: XYLT1, XYLT2
phe229leu: EFHC1, SERPINC1
tfna: IFNG, MIF, TNF
g6pc2: ABCB11, G6PC2, GCK, GCKR, GLIS3, MTNR1B
chemorepellent: DPP4, SLIT3
ifit2: IFIT2, IKBKE, OASL, STAT1
  interferon-induced protein with tetratricopeptide repeats 2.  (NCBI Entrez Gene Database, 3433)
fcgammarii: CD36, CRP, FCGR2A, PPARG
xpression: CDH17, HMGB1, MIR34A, TNF
rab43: RAB14, RAB18, RAB1A, RAB1B, RAB30, RAB43
  RAB43, member RAS oncogene family.  (NCBI Entrez Gene Database, 339122)
stox1: CTNNA3, STOX1
  storkhead box 1. The protein encoded by this gene may function as a DNA binding protein. Mutations in this gene are associated with pre-eclampsia/eclampsia 4 (PEE4). Alternatively spliced transcript variants encoding different isoforms have been found for this gene. [provided by RefSeq, Sep 2009] (NCBI Entrez Gene Database, 219736)
nalm6: ADRB1, ADRB3, BIRC5, CDKN1A, MYC, TERT
bcl6bcorsirt1: BCL6, BCOR, SIRT1
p466l: CYP2J2, CYP2S1
myocardiai: LTA, PDE4D
pkcdeltasrcerk12: COL1A1, PRKCD, SRC
gcgr: GCGR, GNAQ
  glucagon receptor. The protein encoded by this gene is a glucagon receptor that is important in controlling blood glucose levels. Defects in this gene are a cause of non-insulin-dependent diabetes mellitus (NIDDM).[provided by RefSeq, Jan 2010] (NCBI Entrez Gene Database, 2642)
cugbp: CELF1, PARN
stanniocalcin: STC1, STC2
hhat: HHAT, SHH
  hedgehog acyltransferase. 'Skinny hedgehog' (SKI1) encodes an enzyme that acts within the secretory pathway to catalyze amino-terminal palmitoylation of 'hedgehog' (see MIM 600725).[supplied by OMIM, Jul 2002] (NCBI Entrez Gene Database, 55733)
tlx1tlx3: ETS1, TLX1, TLX3

Collection: GeneRIF Biological Term Annotations
